Organism: Pseudomonas aeruginosa PAO1
Source: iModulonDB, dataset precise411
Method: independent component analysis of an RNA expression compendium
Expression variance explained: 0.35%

Member genes:
- PA0565: hypothetical protein [Post-translational modification, protein turnover,and chaperones]
- PA1975: hypothetical protein [Function unknown]
- ercS' (PA1976): sensor histidine kinase [Signal transduction mechanisms]
- PA1977: hypothetical protein [Amino acid transport and metabolism]
- erbR (PA1978): glycerol metabolism activator [Transcription]
- eraS (PA1979): sensor kinase EraS [Signal transduction mechanisms]
- eraR (PA1980): response regulator EraR [Signal transduction mechanisms]
- PA1981: hypothetical protein [Function unknown]
- exaA (PA1982): quinoprotein ethanol dehydrogenase [Carbohydrate transport and metabolism]
- exaB (PA1983): cytochrome C550 [Energy production and conversion]
- pqqA (PA1985): coenzyme PQQ synthesis protein A
- pqqB (PA1986): coenzyme PQQ synthesis protein B [Function unknown]
- pqqC (PA1987): pyrroloquinoline-quinone synthase [Coenzyme transport and metabolism]
- pqqD (PA1988): coenzyme PQQ synthesis protein D [Function unknown]
- pqqE (PA1989): coenzyme PQQ synthesis protein E [Coenzyme transport and metabolism]
- pqqH (PA1990): peptidase [Amino acid transport and metabolism]

iModulon: ErbR-2 iModulon
Regulator: ErbR
Function: PQQ biosynthesis
Category: Miscellaneous Metabolism
Overlap with the known regulon: precision 62%, recall 91%
